Disease: DYSTONIA 16 (disorder)
Species: Homo sapiens
Database: DisGeNET, all sources
UMLS: C2677567
Class: Disease or Syndrome

Score 0.3 or more (1):
PRKRA

Score 0.1 to 0.3 (1):
CHROMR

Score below 0.1, mostly text-mined (4):
PLA2G6 PSEN1 RBBP6 ZNF415
